Organism: Homo sapiens
Source: Harmonizome dataset GO Biological Process Annotations 2015
Set type: biological process

Genes (16):
- BCS1L (BCS1 ubiquinol-cytochrome c reductase complex chaperone)
- ACAD9 (acyl-CoA dehydrogenase family member 9)
- NDUFAF6 (NADH:ubiquinone oxidoreductase complex assembly factor 6)
- TIMM21 (translocase of inner mitochondrial membrane 21)
- TAFAZZIN (tafazzin, phospholipid-lysophospholipid transacylase)
- NDUFS5 (NADH:ubiquinone oxidoreductase subunit S5)
- NDUFAF5 (NADH:ubiquinone oxidoreductase complex assembly factor 5)
- COA1 (cytochrome c oxidase assembly factor 1)
- NDUFAF7 (NADH:ubiquinone oxidoreductase complex assembly factor 7)
- NDUFS8 (NADH:ubiquinone oxidoreductase core subunit S8)
- NDUFAF3 (NADH:ubiquinone oxidoreductase complex assembly factor 3)
- NUBPL (NUBP iron-sulfur cluster assembly factor, mitochondrial)
- OXA1L (OXA1L mitochondrial inner membrane insertase)
- NDUFAF4 (NADH:ubiquinone oxidoreductase complex assembly factor 4)
- NDUFS4 (NADH:ubiquinone oxidoreductase subunit S4)
- NDUFS7 (NADH:ubiquinone oxidoreductase core subunit S7)

Gene list: nadh dehydrogenase complex assembly
The aggregation, arrangement and bonding together of a set of components to form an NADH dehydrogenase complex. (Gene Ontology, GO_0010257)
Link: http://amigo.geneontology.org/amigo/term/GO:0010257
